# DOV13

Organism: Homo sapiens
Source: Enrichr library DepMap CRISPR GeneDependency CellLines 2023
Set type: genes whose CRISPR knockout reduces the fitness of a cancer cell line
Resource: https://depmap.org/

Genes (588):
AARS2, ABHD17A, ABI1, ABRAXAS1, ACACA, ACD, ACP7, ACR, ADAT3, ADRM1, AFDN, AHCYL1, AK2, AKIRIN1, AKR1D1, ALDOC, ALG5, ALG6, ALG8, AMBRA1, ANAPC13, ANKRD11, ANKRD49, AP1M1, APLP1,
APRT, AQP7, ARF1, ARHGEF7, ARL4C, ARMC10, ARMC6, ARPC2, ARPC5, ARPP19, ASF1B, ASNS, ASPM, ATAD5, ATP5MC1, ATP5MC2, ATP5ME, ATP5PF, ATRN, ATXN2, ATXN7L3, BAP1, BARD1, BCAR1, BCAR3,
BCL10, BET1, BIRC6, BLTP2, BMP2K, BMPR1A, BMPR2, BNC1, BORCS8, BRD1, BRD2, BRI3, BRIP1, BRWD1, BTBD7, C17orf58, C1QTNF4, C3orf38, C9orf78, CA9, CABIN1, CACNA1G, CACYBP, CAMLG, CANT1,
CAPRIN1, CARD10, CBX1, CCDC137, CCDC47, CCDC6, CCDC87, CCIN, CDC25B, CDC50A, CDCA3, CDH2, CDK5RAP3, CDK6, CDS2, CEBPG, CEND1, CENPF, CEP295, CEP350, CEP89, CERS2, CHCHD3, CHST8, CHTOP,
CIAO2A, CITED4, CKS2, CLDN6, CLK2, CNOT11, CNOT7, COASY, COG2, COG4, COG6, COG7, COIL, COX6B1, CPAMD8, CPOX, CRK, CSNK2A1, CSRP2, CTBP2, CTNNA1, CTNNB1, CTNND1, CTXN1, CUL2,
CWC25, CXCL1, CXCL2, CYFIP1, DCAKD, DDA1, DDN, DDX1, DDX31, DET1, DHX35, DIAPH3, DICER1, DIDO1, DMRTA2, DMRTC2, DNAJB12, DNAJB6, DOCK5, DOCK7, DPH1, DPM2, DPM3, DSTN, DUXA,
EAF1, ECH1, EDC4, EDF1, EEF1A1, EEFSEC, EFR3A, EIF1AY, EIF3K, EIF5AL1, EIPR1, ELAVL1, ELMO2, ELOVL1, EMC1, EMC4, ENAH, ENSA, EPC2, EPOP, EXOC2, EXOC4, EXOC7, EXOC8, FAAP24,
FANCM, FBLIM1, FBXO42, FCGR1A, FERMT2, FFAR2, FGFR1OP2, FIBCD1, FLCN, FNDC8, FOXA1, FOXM1, FRMD4A, FUS, GAB2, GATAD2A, GBA2, GGN, GGNBP2, GLRX, GLRX5, GLTP, GNA12, GNA13, GNB2,
GNL1, GON4L, GPATCH1, GPI, GRAP, GSK3B, H1-2, H2AC7, H2AC8, H3C11, H3C4, H3C7, HAPLN4, HEATR5B, HEMK2, HIGD2A, HJV, HNF1B, HNRNPA1L2, HNRNPD, HOMER3, HOXC10, HSBP1, HSF1, ID1,
IGLON5, IKBKG, ILK, IMMT, INS, INTS4, IPO5, IRS2, ITGAV, ITGB5, ITIH3, JMJD6, JOSD1, KAT7, KATNB1, KCTD10, KIF14, KLF5, KLRC2, KMT2A, KMT2B, KMT2D, KRT8, KRTAP10-9, KRTAP19-7,
KRTAP21-1, KRTAP5-1, KRTDAP, KXD1, LAGE3, LAMTOR1, LAMTOR4, LCE1F, LCE2C, LCE3A, LENG1, LENG8, LGALS14, LGALS9, LIAS, LIG3, LIMD2, LIN37, LMNA, LPAR1, LRP4, LSM12, LSM14A, LST1, LTB4R,
LTF, LUC7L2, LYPLA1, MAFF, MAG, MANBAL, MAST2, MATR3, MBTD1, MDM2, MDM4, MEAF6, MEN1, MESD, METTL1, METTL15, MFNG, MGAT1, MICOS10, MIOS, MIX23, MKRN1, MPHOSPH8, MPRIP, MRPL50,
MRPL9, MRPS7, MSL1, MT1F, MTA2, MTF1, MTRF1L, MYCBPAP, NACA2, NAF1, NASP, NCKAP1, NDE1, NDUFA13, NDUFA8, NDUFB1, NDUFB4, NFKBIB, NISCH, NME2, NPC1L1, NPHS1, NPM1, NPR2, NR2C2AP,
NRDC, NSD2, NSUN4, NT5DC1, NUMB, NUPR2, NWD1, NXT1, OSBPL9, OTUD5, PABIR1, PAK2, PAK4, PALB2, PARD3, PARN, PAX8, PCSK9, PDCD5, PDCL, PDZK1IP1, PEPD, PGAP6, PHF12, PHF8,
PI4KB, PIGC, PIGO, PIGU, PIGV, PIGY, PINX1, PKN2, PLA2G12A, PLEKHG2, PNISR, PNKP, POLR1G, POLR2M, POU2F1, PPIH, PPP1CC, PPP2R5E, PRADC1, PRDM10, PRDX2, PRKACG, PRKAR1A, PRKCI, PROB1,
PRRC2A, PRUNE1, PSENEN, PSMG1, PSTK, PTAR1, PTCH2, PTK2, PTTG1, PUM3, PXN, QRSL1, RAB10, RANBP1, RAPGEF1, RASL10B, RBM10, RBM12, RBSN, RCC1L, RCE1, RELA, REST, REV3L, RFWD3,
RHOA, RHOF, RIC8A, RILP, RMI2, RNF123, RPE65, RPL13A, RPL15, RPL21, RPL22L1, RPL23A, RPL35A, RPL36A, RPL6, RPL7L1, RPS10, RPS2, RPSA, RRAD, RRAGA, RRAGC, RRN3, RSAD1, RSPH9,
RSU1, RTRAF, RTTN, RUNX2, RYR1, SACK1D, SAMD4B, SBSN, SCNM1, SCYL1, SDHAF1, SEPHS2, SEPSECS, SERF2, SETD2, SETD5, SETDB1, SFTA2, SGPP1, SINHCAF, SIT1, SIVA1, SLC25A38, SLC25A51, SLC29A2,
SLC2A1, SLC35G3, SLC7A10, SLC7A9, SLFNL1, SLMAP, SLX4, SMAD4, SMG1, SMG8, SMPD4, SMS, SNRPD3, SNX27, SOCS5, SPAG5, SPAG7, SPEF1, SPIC, SPRR1B, SPTLC2, SPTSSA, SRC, SRRM2, SRSF9,
SSBP3, SSR2, ST3GAL1, STK3, STK40, STRADB, STRIP1, STT3A, STUB1, SUFU, SUMO2, SV2A, SVBP, SYNCRIP, SZRD1, TADA2A, TAF1D, TAF4, TAFAZZIN, TAX1BP3, TBC1D10B, TBL1XR1, TCERG1, TEAD1, TEAD3,
TEAD4, TEDC2, TEKT2, TEKT4, TEN1, TESK1, TGFBRAP1, TGIF1, THRAP3, THRSP, TIMM50, TLK1, TLN1, TMEM11, TMEM147, TMEM92, TPM4, TPRKB, TRABD2B, TRAPPC13, TRIO, TRIP13, TRMT10C, TSC22D2, TSEN34,
TSLIG3B, TSLIG3C, TSR3, TTC39A, TUBD1, TUBE1, TULP4, TXNDC9, TXNRD1, TYRO3, U2AF1L4, UBA6, UBE2S, UBE4B, UBIAD1, UBR5, UFL1, UFM1, UNC50, UPK1A, UQCC3, UQCR11, USE1, VCF2, VCL,
VEZF1, VOPP1, VPS16, VPS29, VPS45, VPS52, VPS53, VPS54, VTI1B, WASF2, WDR36, WDR62, WDR70, WDR87, WDR88, WDR89, WWTR1, XAGE3, YAP1, YEATS2, YTHDF2, YWHAZ, ZC3H13, ZFAND5, ZFP36L1,
ZFX, ZMYND8, ZNF143, ZNF236, ZNF285, ZNF322, ZNF532, ZNF536, ZNF622, ZNF658, ZNF730, ZNHIT1, ZZZ3
